# Lymphangioleiomyomatosis

Organism: Homo sapiens
Source: Enrichr library Rare Diseases GeneRIF ARCHS4 Predictions
Set type: genes associated with a disease
Resource: https://www.ncbi.nlm.nih.gov/gene/about-generif

Genes (200):
FKBP10, MGAT4B, GNB1, FAM120A, RUSF1, NOP9, ANXA6, FURIN, SCAF1, GNS, GNAI2, NACC1, CENPB, PRRC2A, CCAR2, INTS1, WDR1, CIC, SELENON, YKT6, PLCB3, SURF4, PRKCSH, LAMB2, TMEM127,
NBL1, DLST, LAMP1, TBC1D2B, MOGS, PPP1R12C, SEPTIN9, ATN1, SLC39A7, MMP14, PKM, MYO1C, NFE2L1, PNPLA6, PHRF1, ABCC1, TPCN1, BCL9L, LRP1, SKI, SBNO2, CHPF2, ATXN2L, OGFR, ITGB5,
TPD52L2, DCAF15, ABL1, SMG5, TRAF7, EIF4H, TFE3, INPPL1, UPF1, SERPINH1, MGAT1, PTPN23, RRBP1, CAPZB, SEC16A, DNM2, P4HB, HDLBP, NIBAN2, GALNT2, TLN1, FLNA, LASP1, KIRREL1, FAM20C,
GAK, PRKACA, SHC1, USP19, TPM4, DAPK3, PLXNB2, HIRA, GNB2, TAOK2, CAPNS1, BAG6, PBX2, NAGLU, MYH9, CTDSP2, POFUT2, TTYH3, CD81, SLC38A10, AP3D1, SNX33, TMBIM1, FBRS, PLEKHM2,
GAS6, CD151, LAMC1, SBF1, TMEM259, TIMP2, SH3BP5L, TMEM184B, CARM1, GRINA, SLC12A4, HNRNPUL2-BSCL2, GRN, TBC1D9B, PTPA, CMTR1, KIF1C, RAD23B, CRTAP, LRRC59, ACTN4, PTBP1, HNRNPUL1, MYO9B, USF2,
GANAB, ZC3H7B, MLEC, SLC4A2, TNS3, SDF4, INF2, GAA, CALR, MAPKAPK2, CYFIP1, ANXA11, MYOF, SZRD1, RAB5C, BLTP2, AKT1, LMNA, CNOT12, CUEDC1, ZDHHC5, NELFB, ERF, RAB35, ACTN1,
CDC42BPB, RAPGEF1, ISY1-RAB43, PPARD, CLPTM1, LZTS2, CTNNA1, NCOR2, NUCB1, KHSRP, ANKRD52, ARHGEF2, MRC2, ZDHHC7, DVL3, PLXND1, AKT1S1, MINK1, TSPAN4, SEC61A1, ENG, PIEZO1, OGDH, FAM168B, FLII,
TMEM63B, EMILIN1, ACIN1, REXO1, ZNF865, HNRNPL, SUPT6H, ATXN7L3, CHMP4B, KDM5C, STRN4, LRP10, GPR107, ARHGEF11, APH1A, KLF16, EIF4G1, UBE2Z, NDST1, MXRA8, U2AF2, ANAPC2, SORBS3, SNX9, CLCN7
